Gene list: hematopoietic stem cell proliferation
Species: Danio rerio
Database: FishEnrichr library Phenotype GeneRIF Predicted zscore
Set type: genes predicted for the term from their co-expression with genes already linked to it

Genes (88):
- prnpa (prion protein a (Kanno blood group))
- cav1 (caveolin 1)
- piezo1 (piezo type mechanosensitive ion channel component 1 (Er blood group))
- ephb4b (eph receptor B4b)
- dlx3b (distal-less homeobox 3b)
- guca1ab.1 (guanylate cyclase activator 1Ab.1)
- tnfrsf1a (tumor necrosis factor receptor superfamily, member 1a)
- cxcl18b (chemokine (C-X-C motif) ligand 18b)
- mmp14a (matrix metallopeptidase 14a (membrane-inserted))
- pdgfrb (platelet-derived growth factor receptor, beta polypeptide)
- notch2 (notch receptor 2)
- wls (Wnt ligand secretion mediator)
- rnf213a (ring finger protein 213a)
- enc3 (ectodermal-neural cortex 3)
- cdon (cell adhesion associated, oncogene regulated)
- prdm1a (PR domain containing 1a, with ZNF domain)
- hes1 (hes family bHLH transcription factor 1)
- ifitm1 (interferon induced transmembrane protein 1)
- ctsk (cathepsin K)
- ednraa (endothelin receptor type Aa)
- tgfb1a (transforming growth factor, beta 1a)
- pard6gb (par-6 family cell polarity regulator gamma b)
- tgfb3 (transforming growth factor, beta 3)
- pdgfra (platelet-derived growth factor receptor, alpha polypeptide)
- furina (furin, paired basic amino acid cleaving enzyme a)
- sdc2 (syndecan 2)
- cnn2 (calponin 2)
- igf2b (insulin like growth factor 2b)
- kitlga (kit ligand a)
- yap1 (Yes1 associated transcriptional regulator)
- mmp14b (matrix metallopeptidase 14b (membrane-inserted))
- ackr3b (atypical chemokine receptor 3b)
- angptl2b (angiopoietin like 2b)
- jupa (junction plakoglobin a)
- creb3l2 (cAMP responsive element binding protein 3 like 2)
- gna12a (G protein subunit alpha 12a)
- jag1b (jagged canonical Notch ligand 1b)
- cyp26b1 (cytochrome P450 family 26 subfamily B member 1)
- sdc4 (syndecan 4)
- loxl3b (lysyl oxidase like 3b)
- vclb (vinculin b)
- kremen1 (kringle containing transmembrane protein 1)
- fosl2 (FOS like 2, AP-1 transcription factor subunit)
- spry4 (sprouty homolog 4 (Drosophila))
- pkp2 (plakophilin 2)
- slc20a1b (solute carrier family 20 member 1b)
- met (MET proto-oncogene, receptor tyrosine kinase)
- nrarpa (NOTCH regulated ankyrin repeat protein a)
- dusp6 (dual specificity phosphatase 6)
- acvrl1 (activin A receptor like type 1)
- hs3st3l (heparan sulfate (glucosamine) 3-O-sulfotransferase 3-like)
- prdm5 (PR domain containing 5)
- gli2a (GLI family zinc finger 2a)
- col12a1b (collagen, type XII, alpha 1b)
- twist3 (twist3)
- stat3 (signal transducer and activator of transcription 3 (acute-phase response factor))
- plxnb2a.1 (plexin b2a, tandem duplicate 1)
- rho (rhodopsin)
- elovl4b (ELOVL fatty acid elongase 4b)
- mmp11a (matrix metallopeptidase 11a)
- lum (lumican)
- itga8 (integrin subunit alpha 8)
- aldh1a2 (aldehyde dehydrogenase 1 family, member A2)
- tp63 (tumor protein p63)
- adgrg6 (adhesion G protein-coupled receptor G6)
- sfrp5 (secreted frizzled-related protein 5)
- rpl22 (ribosomal protein L22)
- ptges (prostaglandin E synthase)
- mdka (midkine a)
- itga6b (integrin subunit alpha 6b)
- itgav (integrin subunit alpha V)
- gatd3l (glutamine amidotransferase class 1 domain containing 3, like)
- cldnb (claudin b)
- myo1b (myosin IB)
- cd2ap (CD2 associated protein)
- sparc (secreted protein, acidic, cysteine-rich (osteonectin))
- col1a1b (collagen, type I, alpha 1b)
- net1 (neuroepithelial cell transforming 1)
- timp2a (TIMP metallopeptidase inhibitor 2a)
- cisha (cytokine inducible SH2 containing protein a)
- tspan36 (tetraspanin 36)
- foxo4 (forkhead box O4)
- fn1a (fibronectin 1a)
- aqp3a (aquaporin 3a)
- jdp2b (Jun dimerization protein 2b)
- il6st (interleukin 6 cytokine family signal transduce)
- opn1lw1 (opsin 1 (cone pigments), long-wave-sensitive, 1)
- ptgs2a (prostaglandin-endoperoxide synthase 2a)
